Disease: infantile liver failure syndrome
Species: Drosophila melanogaster
Database: Alliance of Genome Resources disease annotations
Description: A syndrome that is characterized by acute liver failure, that occurs in the first year of life, which manifests with failure to thrive, hypotonia, moderate global developmental delay, seizures, abnormal liver function tests, microcytic anemia and elevated serum lactate.
Identifier: DOID:0080716
Parent terms: is a syndrome; is a Acute Liver Failure
Child terms with annotated genes: infantile liver failure syndrome 1 (1)
Evidence codes: IEA electronic annotation

Associated genes (2):
- CG3021 (uncharacterized protein): implicated via orthology, IEA based on TRMU (Hsa)
- Rint1 (RAD50 interactor 1): implicated via orthology, IEA based on RINT1 (Hsa)

Further genes annotated to more specific terms (1):
- LeuRS (Leucyl-tRNA synthetase)
